GO term: sn-glycerol 3-phosphatase activity
Species: Arabidopsis thaliana
Database: Gene Ontology annotations
Description: Catalysis of the reaction: H2O + sn-glycerol 3-phosphate = glycerol + phosphate.
Identifier: GO:0043136
Parent terms: is a phosphatase activity
Aspect: molecular function
Evidence codes: IBA biological aspect of ancestor; IDA direct assay; IEA electronic annotation

Genes annotated directly (2):
- GPP1 (glycerol-3-phosphatase 1): enables, IDA PMID:17136424; IBA; IEA
- GS1 (Haloacid dehalogenase-like hydrolase (HAD) superfamily protein): enables, IDA PMID:17136424; IBA; IEA
